Set: aromatic compound biosynthetic process (GO:0019438)
Species: Caenorhabditis elegans
Database: WormEnrichr library GO Biological Process AutoRIF
Set type: genes linked to the term through PubMed papers that mention both

Genes (11):
- daf-16 (Forkhead box protein O)
- eat-2 (Neuronal acetylcholine receptor subunit eat-2)
- gst-7 (putative glutathione S-transferase 7)
- hsp-16.2 (Heat shock protein hsp-16.2;SHSP domain-containing protein)
- mev-1 (Succinate dehydrogenase cytochrome b560 subunit, mitochondrial)
- pdr-1 (E3 ubiquitin-protein ligase parkin;RBR-type E3 ubiquitin transferase;Ubiquitin-like domain-containing protein)
- pmk-1 (Mitogen-activated protein kinase pmk-1)
- sek-1 (Dual specificity mitogen-activated protein kinase kinase sek-1)
- sir-2.1 (NAD-dependent protein deacetylase sir-2.1)
- skn-1 (BZIP domain-containing protein;Protein skinhead-1)
- sod-3 (Superoxide dismutase)
